ATP transport
Xenopus laevis, Gene Ontology annotations

The directed movement of ATP, adenosine triphosphate, into, out of or within a cell, or between cells, by means of some agent such as a transporter or pore.

Identifier: GO:0015867
Parent terms: is a purine ribonucleotide transport; is a adenine nucleotide transport
Child terms with annotated genes: ATP export (12); mitochondrial ATP transmembrane transport (7)
Aspect: biological process
Evidence codes: ISS sequence or structural similarity

Genes annotated directly (1):
- slc25a42.S (solute carrier family 25 member 42 S homeolog): acts upstream of or within, ISS

Further genes annotated to more specific terms (19):
calhm1.L calhm1.S calhm2.L calhm2.S calhm3.L calhm3.S calhm4.L calhm4.S calhm5.S calhm6.L slc17a9.L slc17a9.S slc25a24.L slc25a24.S slc25a4.L slc25a4.S slc25a47.L slc25a5.L slc25a5.S
